Organism: Canis lupus familiaris
Source: Gene Ontology annotations
Aspect: cellular component
Evidence codes: IBA biological aspect of ancestor; IEA electronic annotation

Genes annotated directly (2):
- LIN37 (lin-37 DREAM MuvB core complex component): part of, IBA; IEA
- MYBL2 (MYB proto-oncogene like 2): part of, IEA

GO term: Myb complex
A multisubunit complex consisting of Myb and other proteins that regulates site specific DNA replication, gene amplification and transcriptional repression.
Identifier: GO:0031523
Synonyms: Myeloblastosis proto-oncogene protein complex
Parent terms: is a nuclear protein-containing complex
